anoikis
Homo sapiens, Harmonizome dataset GO Biological Process Annotations 2025

Apoptosis triggered by inadequate or inappropriate adherence to substrate e.g. after disruption of the interactions between normal epithelial cells and the extracellular matrix. (Gene Ontology, GO_0043276)

Link: http://amigo.geneontology.org/amigo/term/GO:0043276
Set type: biological process
Association: gene-biological process associations from curated gene annotations
Measurement: association by literature curation

Genes (9):
AKT1, BMF, DAPK2, IKBKG, MAP3K7, MTOR, PIK3CA, STK11, TSC2
